Human parainfluenza 3 virus (strain TEX/12677/83): curated Gene Ontology annotations
Source: UniProt-GOA
Evidence codes: ISS sequence or structural similarity

exo-alpha-sialidase activity (molecular function, GO:0004308)
- HN (Hemagglutinin-neuraminidase): enables, ISS
